Organism: Homo sapiens
Source: ChEA3 tissue library, fibroblast
Content: genes co-expressed with the factor in samples of this tissue

Co-expressed genes (300):
SLC35E3, CEP112, RASGRP3, KIAA2012, ZNF273, AL049794.1, TBXA2R, ZNF969P, RP5-859M6.1, UQCRHL, AP005901.1, BNIP3P28, IDO2, FGD2, RP11-804M7.1, PNLIPRP1, CCDC150, HNRNPA1L3, PLPP2, STAG3L5P, FER1L4, RP11-364B6.2, A1BG, KIF6, HAUS8,
C17orf75, CACNG8, MAP4K1, RBM34, CLDN18, AQP6, KCNE1, IKZF3, ZNF556, SCTR, SYTL1, TP53AIP1, SLC52A1, GGA1, RP11-260N14.1, RBPJL, HSP90AA2P, AC092933.4, IGHVII-44-3, CTD-2521M24.4, MBD6, ARHGAP44, LAT, SLC25A33, CLEC7A,
PPP1R13L, ASRGL1, EIF4A1P5, HRG, SLC25A45, DNAAF1, TMEM266, HAMP, KCNA7, MPV17L, MARCHF2, ZNF383, RCSD1, RP13-198D9.4, CCDC200, NPM1P41, SLC37A2, RP11-307A17.2, BRI3BP, TTL, NPM1P27, DHODH, TRPM8, DNAJC5B, RPL29P25,
AC136289.1, ZNF713, VDAC1P5, BP-21201H5.1, AC011380.8, TNFSF14, AFG3L1P, ICAM4, CATSPERG, SIGLEC11, TSLIG3C, RP11-270M14.1, C5AR1, CNN2P7, HMGB1P11, RPS6KA5, SLC4A1, FAM221A, CTD-2054N24.1, CERS5, MPPED2, SPC24, ZNF169, RP11-32B5.1, MUC21,
CYP4F3, ZNF493, ZNF788P, SPIB, RP11-300D11.3, ZFP91-CNTF, ELMOD3, HNRNPA3P14, RPL14P3, ATCAY, KAT7, KMT5AP1, MTND2P12, FEM1A, BCAS4, MEFV, NCMAP, RP11-144L1.8, ZNF544, AP006285.1, AP006285.2, CD84, FAM9C, IBA57, BCL2L15,
ARSG, PRRG4, DPEP1, PPIAP26, ANKS4B, CHMP4BP1, SPN, RPL23AP15, TMEM232, WBP2NL, AC110926.4, CSTL1, SLC30A2, RP11-312J18.5, PKMP1, CCDC27, CFAP251, RNF125, FCAR, RPSAP76, TMEM145, STMND1, CCT5P1, SPIRE2, ZNG1C,
FAM227A, GTPBP3, EEF1A1P13, MROH7-TTC4, NKAP, NR5A2, HNRNPA3P6, CEACAM22P, TRIM16L, THOC2, NEDD9, RPH3A, RP11-671E7.1, GGT6, ZNF157, HNRNPA1P22, NIM1K, SYAP1, NPM1P22, RPL21P108, LGALS4, BHMT, XRCC6P4, RP11-613M10.9, ZNF665,
NPIPB4, DDX27, VENTXP4, RP11-506B6.7, CTCFL, IYD, ERN2, PRR19, AC156455.2, TCF23, MCF2L2, C2orf81, PLEKHM1P1, VDAC1P8, RP3-347M6.2, ZNF674, AC013474.4, GLB1L3, RP11-7D5.2, TBC1D27P, TMEM105, DPF1, TERB1, FAM161A, HSPB9,
MYLK3, AC083873.4, CBX3P1, SPAAR, SGSM1, RP11-809N15.3, RP11-44D5.1, PTPN7, HINFP, RPL23AP2, UGT1A1, NIBAN3, RP11-274B21.12, RP11-166B2.1, TRIM36, RPS6P25, ZNF506, RP11-193H5.2, GHR, OR1AB1P, TMEM192, DMAC2L, CABP4, XXBAC-BPG111L9.8, YWHAQP5,
CAP1P2, THUMPD1P1, LRCH3, ZC3H12D, RPS4XP6, NYAP2, ARL11, FN3K, H2BP2, FKRP, RP11-84H6.1, TNFRSF9, CBX3P5, HSPA8P18, HSPE1P10, VSIG1, ISLR2, METTL2B, RPP30, CCL22, CA5A, GFI1B, MDS2, IQCC, LRMDA,
TRIM73, ZNF331, AC002069.5, EPB41L4A, SSTR2, SIGLEC10, RP11-153M3.1, MSH5, RP5-1000K24.2, GYG2P1, CTC-281F24.3, PHF20, SNX29P2, DDX50P1, RP11-48B14.1, PSPN, HSPA8P9, FDPSP8, ZNF555, ZNF844, SEC14L4, MORN3, C16orf95, PDE6A, TEN1,
RP11-574M7.2, SPC25, GMFG, TOGARAM2, GABPB2, FAM220A, CCNQP2, CR1, RP1L1, XRCC2, CFAP221, DRC8, HERC2P5, RP11-516A11.1, HERC2P8, FER1L5, RP11-347J14.4, NOS2P3, CTB-134H23.3, ZNF345, RP11-325P15.1, CYP1A2, ATP1A4, CTC-281F24.2, BANF1P3

Transcription factor: ZNF726 (zinc finger protein 726)
